aconitate hydratase activity
Xenopus tropicalis, Gene Ontology annotations

Catalysis of the reaction: citrate = isocitrate. The reaction occurs in two steps: (1) citrate = cis-aconitate + H2O, (2) cis-aconitate + H2O = isocitrate. This reaction is the interconversion of citrate and isocitrate via the labile, enzyme-bound intermediate cis-aconitate. Water is removed from one part of the citrate molecule and added back to a different atom to form isocitrate.

Identifier: GO:0003994
Synonyms: aconitase activity
Parent terms: is a hydro-lyase activity
Aspect: molecular function
Evidence codes: IBA biological aspect of ancestor; IEA electronic annotation

Genes annotated directly (3):
- aco1 (aconitase 1): enables, IEA; IBA
- aco2 (aconitase 2): enables, IEA; IBA
- ireb2 (iron responsive element binding protein 2): enables, IBA
